regulation of intracellular lipid transport
Xenopus tropicalis, Gene Ontology annotations

Any process that modulates the frequency, rate or extent of the directed movement of lipids within cells.

Identifier: GO:0032377
Parent terms: is a regulation of lipid transport; is a regulation of intracellular transport
Regulates: regulates intracellular lipid transport
Child terms with annotated genes: regulation of intracellular sterol transport (1)
Aspect: biological process
Evidence codes: ISS sequence or structural similarity

Genes annotated directly (1):
- tmem97 (transmembrane protein 97): acts upstream of or within, ISS
